Phenotype: enhanced muscle regeneration
Species: Mus musculus
Database: Mouse Genome Informatics, Mammalian Phenotype annotations of single-gene genotypes
Description: increase in the renewal, repair, and/or regrowth of muscle tissue following injury or disease
Identifier: MP:0013161
Synonyms: improved muscle regeneration; increased muscle regeneration
Parent terms: is a abnormal muscle regeneration
Child terms with annotated genes: enhanced skeletal muscle regeneration (14)

Genes whose perturbation gives this phenotype (3):
- Syisl (Synpo2 intron sense-overlapping lncRNA): Syisl<em1Bzuo>/Syisl<em1Bzuo> PMID:30279181
- Arhgef3 (Rho guanine nucleotide exchange factor 3): Arhgef3<em1Chej>/Arhgef3<em1Chej> PMID:33406419
- Spaar (small regulatory polypeptide of amino acid response): Spaar<em1Ppp>/Spaar<em1Ppp> PMID:28024296

Further genes annotated to more specific terms (14):
Asnsd1, Capn6, Cd163, Col15a1, Creb1, Dmpk, Elmo2, Gjd4, Gt(ROSA)26Sor, Lama2, Myoz1, Pfkm, Stim1, Tmem182
